Organism: Homo sapiens
Source: Enrichr library CCLE Proteomics 2020
Set type: proteins with high abundance in a cell line or tissue by mass spectrometry
Resource: https://portals.broadinstitute.org/ccle

Genes (161):
ABITRAM, ACE2, ACOX1, ADAM15, ADCY5, ADGRF1, ADM, ADRA2A, AKTIP, ANKRD39, ANKRD49, ANO1, ARHGEF40, ARID5A, ASCC3, ASH1L, ATRIP, BBS1, BCL3, BLOC1S6, BPIFB2, C2, CACNB3, CD58, CDC37L1,
CDK16, CEP89, CES1, CHIC2, CLDN4, CLPTM1L, CNNM2, COLEC11, CYP7B1, DDX3X, DNAJB6, DOP1A, DPP10, DUS2, EFHB, EIF4G1, ELF3, EOMES, EPC2, ERBB2, ERBB4, ERMP1, F7, FMO3, FREM1,
GCNT1, GGT5, GOLGA7B, GPCPD1, GRAMD1A, GRB7, GRHL1, GRIA1, GRK5, GRK6, GSDMB, GTPBP2, HEATR3, HENMT1, HMGB3, IFIH1, IGDCC4, JPH2, KCNB2, KDF1, KLB, KLHDC4, KLK5, L1TD1, LPCAT1,
LRRIQ1, MACC1, MAP3K21, MAPK10, MAST2, MEAK7, MIEN1, MIPOL1, MPC1, MPZL1, MTDH, MUC16, MUCL3, MYO18A, MYO1B, MYO3B, MYZAP, NLRP1, NOX5, NSMF, NUDT19, PADI1, PAMR1, PDLIM5, PGAP3,
PHKA1, PIGL, PITPNM3, PKN3, PLGRKT, PLP2, PLPP6, PMEPA1, POMGNT1, POTEF, PPP1R3D, PRKCH, PTDSS1, PTGES, RAB6A, RARRES1, RGP1, RIC1, RIT1, RNASE1, RPGRIP1L, SAMD9, SECISBP2L, SHANK3, SIRT7,
SLAMF6, SLC19A1, SLC1A6, SLC20A2, SLC35A2, SLC35C1, SLC37A1, SLC4A8, SLC5A6, SLC6A14, SLC9A8, SNAI2, SRD5A3, STARD3, STIM1, STK3, TANGO6, TMEM165, TMEM41A, TMEM62, TPPP, TPST2, TRIP13, TTC39A, TTC39B,
TUBA4A, TXNL4B, UGT1A3, UHRF2, VPS45, ZDHHC21, ZNF423, ZNF595, ZNF668, ZNF84, ZSWIM3

Gene set: HCC1954 BREAST TenPx08
